Set: PRP43
Organism: Saccharomyces cerevisiae
Source: YeastEnrichr library PPI Hubs BioGRID 2018
Set type: interaction partners of the named gene

Genes (188):
RPS9A, BUD20, YRF1-7, BCY1, RRP1, SNU114, VAM6, SWI3, EBP2, BUL2, MRT4, KNS1, NOP13, RTC1, NOP4, PWP2, NOC4, RPF1, SNF2, ARP9, NSA2, SPB4, NTR2, MUD2, SPT7,
BRE5, SSA1, BMS1, NSR1, SPC42, RPS9B, NOP56, NOG2, CPP1, RPC82, HSP104, NOP1, FPR4, CEF1, ENP1, NTC20, CWC23, HMT1, RPC19, CEG1, RRP42, CLF1, INP51, RPL12A, UTP22,
NOP6, GSP2, PRP16, RBP95, DBP2, SSB2, SXM1, GBP2, YRA1, RPS16A, ARX1, GAR1, RRP43, SWI1, ESF2, HAS1, HRB1, NUG1, PRP19, NHP2, SNF5, RPA49, GSP1, MTR4, PRP43,
KRI1, PRP22, UBC, SPP382, RPS4A, NOB1, LEA1, LSG1, NOP10, SSL1, IPP1, HTZ1, NOP12, SRP40, SSF2, RPA190, YJU2, CWC2, ASC1, UTP15, UTP9, PRP46, RPS10B, CMG1, TMA23,
NPL3, IRC20, SMD2, RRP12, ALB1, XRN1, JHD2, CRM1, RPS7A, CBC2, SPB1, MRPL9, NOP9, PAP2, STM1, ERB1, RLP7, SMX3, LSM12, RSA4, NOP58, CLN3, RPS11A, LOC1, IMD3,
YTA7, CBF5, RIO1, NET1, RPS8A, BUD31, SMB1, NOC2, SNU13, UTP14, GCN5, RPB3, BRR2, URB1, DHH1, NOP53, NOP15, IMD4, RPA34, HSP82, UTP10, SDO1, NOG1, KRR1, BFR1,
UTP4, SQS1, SUP35, RPS22A, KRE33, SBP1, BRX1, SNU66, SRO9, RPA135, FPR3, PRP45, HTA2, SYF2, HSP42, CKA2, PRP8, ESP1, LGE1, TMA16, PXR1, DBP10, MRD1, MSL5, YGR130C,
UBP10, PAB1, RRP14, UBP3, MAK21, HSH155, UTP20, SPT2, SMD3, CIC1, TAF6, RRP5, ORC1
